microRNA: hsa-miR-302d-3p
Species: Homo sapiens
Database: ENCORI (starBase), predicted sites supported by Argonaute CLIP-seq

Targets (2003):
AAK1, ABCA1, ABCE1, ABCG1, ABHD10, ABHD12, ABHD2, ABHD3, ABI2, ABL2, ABLIM1, ABRAXAS2, AC073612.1, AC093884.1, AC099811.2, AC104452.1, AC120057.2, AC132217.2, ACADSB, ACADVL, ACBD3, ACBD5, ACOX1, ACSL4, ACTL6A,
ACTR10, ACTR1B, ACVR2B, ACVRL1, ADAM19, ADAM9, ADAR, ADARB1, ADCY2, ADCY6, ADD1, ADIPOR2, ADORA2B, ADPRHL1, ADRB1, AEBP2, AEN, AGFG2, AGO1, AHNAK, AHR, AHRR, AIMP2, AKAP1, AKAP11,
AKAP5, AKAP9, AKIRIN1, AKR7A2, AKT1, AKTIP, AL031708.1, AL121758.1, AL135905.2, AL136295.5, AL162417.1, AL445685.3, AL603832.3, ALB, ALCAM, ALDH1A3, ALDH1L2, ALDH5A1, ALKBH5, ALPP, AMOTL1, AMPD2, ANGEL2, ANK2, ANKFY1,
ANKIB1, ANKMY2, ANKRD13C, ANKRD17, ANKRD29, ANKRD50, ANKRD52, ANKRD54, ANKRD9, ANO6, AP001273.2, AP1G1, AP1S3, AP2B1, AP5B1, AP5S1, APCDD1, APH1A, APMAP, APP, APPBP2, APPL1, AQP1, AREL1, ARF3,
ARFGAP2, ARFGEF2, ARFGEF3, ARHGAP12, ARHGAP18, ARHGAP24, ARHGAP29, ARHGAP31, ARHGAP35, ARHGAP42, ARHGAP5, ARHGEF17, ARHGEF18, ARHGEF3, ARID4A, ARID4B, ARID5B, ARIH1, ARK2N, ARL1, ARL13B, ARL4A, ARL4C, ARL5B, ARL6IP1,
ARL8B, ARMC5, ARMC8, ARMH3, ARNT2, ARPP19, ARPP21, ASAP1, ASAP2, ASB1, ASB6, ASF1A, ASF1B, ASH1L, ATAD2, ATE1, ATF5, ATF7, ATG101, ATG12, ATG16L1, ATG2A, ATG2B, ATL3, ATM,
ATMIN, ATP11B, ATP13A3, ATP1B3, ATP2B1, ATP2B4, ATP6V0A2, ATP6V0E1, ATP6V1D, ATP8B1, ATRN, ATXN1, ATXN3, AVL9, AZGP1, AZIN1, B4GALT3, BACE1, BACH1, BAG5, BAHD1, BAMBI, BARX2, BAZ1B, BAZ2A,
BBIP1, BCCIP, BCL11A, BCL11B, BCL2L11, BCL2L2, BCL6, BCL7A, BCOR, BDKRB2, BECN1, BEND4, BEND7, BFAR, BHLHE41, BICD2, BIRC5, BIRC6, BLCAP, BMP6, BMPR2, BNC2, BNIP2, BNIP3L, BRF1,
BRI3BP, BRMS1L, BROX, BRWD1, BSCL2, BTBD1, BTBD10, BTBD7, BTF3L4, BTG1, BTG3, BTN3A1, BUD23, C11orf58, C18orf32, C1QTNF6, C2CD2, C3orf52, C5, C5orf24, C6orf120, C9orf40, CAAP1, CABLES1, CACUL1,
CADM2, CALCOCO2, CALD1, CALM1, CALU, CAMK2D, CAMK2N1, CAMK2N2, CAMSAP2, CAMTA1, CAMTA2, CAND1, CANX, CAPN15, CAPN7, CAPNS1, CAPRIN1, CAPRIN2, CAPZA1, CARD8, CARHSP1, CARNMT1, CASP2, CASP7, CASP8,
CAV1, CBFB, CBLL1, CBX1, CBX7, CCDC137, CCDC14, CCDC25, CCDC3, CCDC47, CCDC6, CCDC71L, CCDC93, CCND1, CCND2, CCNG2, CCNJ, CCP110, CCS, CCSAP, CCSER2, CD109, CD164, CD320, CD44,
CD46, CD69, CD99L2, CDC23, CDC25A, CDC37L1, CDC40, CDC42BPB, CDC42EP3, CDC42SE2, CDC50A, CDCA7L, CDCA8, CDH13, CDK2, CDK2AP2, CDK6, CDKN1A, CDKN2AIP, CDKN2B, CDS1, CDV3, CEBPZOS, CELF1, CELF2,
CELSR2, CEMIP2, CENPN, CENPQ, CEP120, CEP164, CEP170, CEP170B, CEP350, CEP55, CEP57, CEP97, CERS6, CFL2, CFLAR, CHAF1A, CHD2, CHD9, CHERP, CHIC1, CHML, CHMP3, CHRM2, CHRM3, CHRNA2,
CHST3, CHURC1, CIB2, CIP2A, CIPC, CIT, CLCC1, CLCN6, CLIC4, CLIP4, CLOCK, CLSTN1, CLUH, CMKLR1, CMPK1, CMTM3, CMTM4, CMTM6, CMTR2, CNIH1, CNNM3, CNOT12, CNOT4, CNOT6, CNOT6L,
CNOT7, CNOT9, CNTNAP2, COA5, COG5, COL4A2, COL4A4, COL9A3, COMMD6, COMMD7, COPS8, COQ7, COX10, COX20, COX7A2L, CPD, CPEB2, CPNE1, CPOX, CR2, CRAMP1, CRCP, CREB1, CREB3L2, CREB5,
CREBRF, CREBZF, CRIM1, CRK, CRKL, CROT, CRTC2, CRY2, CRYAB, CRYBG3, CSDE1, CSGALNACT1, CSNK1A1, CSNK1G1, CSRNP1, CSRNP3, CSTB, CTBP1, CTDSPL, CTSA, CTSB, CTSS, CUL1, CUL3, CUX1,
CUX2, CX3CL1, CXCL6, CXCL8, CYB5B, CYB5R3, CYB5R5, CYBRD1, CYP26B1, DAB2, DAD1, DAZAP2, DCAF5, DCAF7, DCAF8, DCBLD2, DCLRE1B, DCTN4, DCUN1D1, DCUN1D3, DCUN1D4, DDHD1, DDI2, DDIAS, DDOST,
DDX20, DDX3X, DDX3Y, DDX5, DDX56, DDX6, DEDD, DEF8, DEK, DENND10, DENND11, DENND5B, DERL2, DFFA, DGCR8, DHDDS, DHX40, DICER1, DIDO1, DIS3, DKK1, DLG3, DLG5, DMRT3, DMRTA2,
DMXL1, DNAJA2, DNAJB9, DNAJC27, DNAJC5, DNAJC9, DNASE2, DNM1L, DORIP1, DPP8, DPYSL2, DST, DSTYK, DTWD2, DTX3L, DUS4L-BCAP29, DUSP2, DUSP3, DUT, DYNC1LI2, DYNLT1, DYNLT3, DYRK2, E2F1, E2F2,
E2F3, E2F7, ECT2, EDA2R, EDEM1, EEF2K, EEIG1, EEIG2, EFCAB14, EFNB1, EFR3A, EGFR, EGLN3, EHD4, EID2B, EIF1AD, EIF2S1, EIF3M, EIF4B, EIF4EBP2, EIF4G2, EIF5A2, ELAVL2, ELK3, ELK4,
ELOA, ELOVL6, EMC4, EMG1, EMSY, ENDOD1, ENPP4, ENPP5, ENTPD5, EP400, EPAS1, EPC2, EPDR1, EPHA2, EPHA4, EPHA7, EPHB4, EPS8, ERBB3, ERBIN, ERCC4, ERCC6, EREG, ERGIC1, ERO1B,
ERP29, ESR1, ESRP1, ETF1, ETNK1, EXOC4, EXOC8, EXPH5, EZH1, EZH2, EZR, F2R, F2RL1, F3, FAABTP, FAF2, FAM110C, FAM117A, FAM120A, FAM120C, FAM13A, FAM13B, FAM168A, FAM168B, FAM169A,
FAM177A1, FAM199X, FAM219B, FAM222B, FAM3A, FAM3C, FAM78A, FAM8A1, FANCM, FASTK, FBH1, FBLN1, FBXL18, FBXL3, FBXL5, FBXO10, FBXO11, FBXO21, FBXO28, FBXO31, FBXO45, FBXW11, FCHO2, FEM1B, FEM1C,
FEZ2, FGD4, FGFR1, FHIP2A, FHIP2B, FILIP1L, FITM2, FJX1, FKBP14, FKBP9, FKTN, FMNL2, FMNL3, FMR1, FNBP1L, FNDC3A, FNDC3B, FNIP1, FOXA1, FOXF2, FOXJ2, FOXJ3, FOXK2, FOXO3, FOXP1,
FOXQ1, FOXRED2, FRMD4A, FRMD6, FRS2, FRYL, FXR1, FYCO1, FZD3, FZD4, FZD6, G3BP2, GAB1, GABARAP, GABPB1, GABRA1, GADD45B, GAK, GALK2, GALNT17, GALNT3, GALNT4, GAN, GAS1, GAS7,
GATAD1, GATAD2B, GATC, GATD1, GBF1, GBP3, GCC2, GCNT3, GCNT4, GDAP1, GDAP2, GDF11, GDNF, GDPD1, GEN1, GFAP, GHITM, GID4, GID8, GIGYF1, GIMAP1-GIMAP5, GIMAP5, GIMAP8, GINM1, GINS1,
GINS4, GIPC2, GIT2, GK5, GLCE, GLE1, GLO1, GLUL, GMCL1, GMFB, GNB4, GNB5, GNG12, GNL3L, GNPDA2, GNPTAB, GNS, GOLGA1, GOLGA3, GOLGA7, GOLM1, GOLM2, GOPC, GOSR1, GP2,
GPAM, GPATCH8, GPBP1, GPR107, GPR12, GPR137B, GPR137C, GPR157, GPR158, GPR176, GPR180, GRAMD1A, GRHL1, GRHL2, GRIN2A, GRK3, GSE1, GTPBP4, GUCY1A1, GUCY1A2, H1-0, H2AZ2, H2BC3, HABP4, HACD3,
HADHB, HAPSTR1, HAUS5, HAUS6, HAUS8, HBP1, HECA, HECTD2, HEG1, HELLS, HELZ2, HEY2, HIC2, HIF1A, HIF1AN, HIP1R, HIPK3, HIVEP2, HK1, HMBOX1, HMGA2, HMGB3, HMGN3, HNRNPUL1, HNRNPUL2,
HNRNPUL2-BSCL2, HOOK3, HOXB3, HOXD8, HP1BP3, HPGD, HPS5, HSD17B11, HSD17B7, HSP90AA1, HSPA13, HSPA4L, HSPA8, HTD2, HYCC1, HYCC2, ICMT, IER3IP1, IFNAR1, IFNAR2, IFNLR1, IGDCC3, IGF1R, IGF2, IGF2BP1,
IGF2R, IGHMBP2, IKBIP, IKZF2, IL1RAP, ILF3, IMPDH1, INHBB, INHBE, INO80, INO80D, INPP5F, INTS14, INTS6, INTS6L, IP6K1, IPCEF1, IPO5, IPO7, IPO8, IPO9, IQSEC1, IQSEC2, IRAK2, IRF1,
IRF2, IRF2BP1, IRF2BP2, IRF8, IRF9, IRGQ, IRX4, ITCH, ITFG1, ITGA11, ITGA2, ITGA4, ITGB3, ITGB8, ITPKB, ITPR1, ITPRID2, ITPRIPL2, JAK1, JAKMIP1, JCAD, JOSD1, JPT1, JPT2, JRK,
JUNB, KAT6A, KATNAL1, KBTBD2, KBTBD6, KCNJ8, KCNN2, KCTD10, KCTD20, KDM1B, KDM2A, KDM5B, KDM6B, KEAP1, KHK, KIAA0513, KIAA1191, KIF11, KIF13A, KIF14, KIF16B, KIF1A, KIF1B, KIF23, KIF3B,
KIF3C, KIF5A, KIRREL1, KIT, KLF10, KLF11, KLF3, KLHDC10, KLHL12, KLHL15, KLHL2, KLHL20, KLHL21, KLHL24, KLHL28, KLHL42, KMT2A, KMT2B, KMT2C, KMT2E, KMT5B, KPNA1, KPNA2, LAMC1, LAMP1,
LAMP2, LAMP3, LAMTOR5, LANCL1, LAPTM4A, LARP1, LARP1B, LARP4, LARP4B, LASP1, LATS2, LCLAT1, LCOR, LCORL, LDLR, LDLRAD3, LDLRAP1, LEFTY1, LEFTY2, LETMD1, LGALSL, LGR4, LHFPL2, LIF, LIMA1,
LIMD1, LIMK1, LIN52, LIN7B, LIN7C, LLGL1, LMTK2, LNPEP, LNX2, LONP2, LPCAT2, LPGAT1, LPXN, LRATD2, LRIG1, LRP6, LRPAP1, LRPPRC, LRRC57, LRRC58, LSM14B, LTAP1, LTBP2, LTV1, LUC7L2,
LUZP1, LUZP2, LYPD6, LYSMD3, M6PR, MAB21L1, MAK16, MAL2, MALT1, MAML1, MAML3, MAN1A1, MAN1C1, MAP1B, MAP3K1, MAP3K12, MAP3K14, MAP3K2, MAP3K20, MAP3K3, MAP3K5, MAP3K7, MAP3K9, MAP4, MAP4K4,
MAP7, MAPK1, MAPK6, MAPK7, MAPK9, MAPKAPK2, MAPRE1, MAPRE3, MARCHF5, MARCHF7, MARCHF8, MARK2, MAST2, MASTL, MAT2A, MAT2B, MATCAP2, MBD2, MBD5, MBNL1, MBNL2, MBNL3, MBOAT2, MCC, MCCC2,
MCFD2, MCL1, MCM3, MCM7, MDFIC, MDM2, MDM4, MECP2, MED12L, MED13L, MED14, MED17, MED28, MED9, MEF2A, MEGF9, METTL14, METTL3, METTL4, MEX3B, MEX3D, MFAP3L, MFAP5, MFF, MFN2,
MGA, MGAT4A, MICU1, MID1, MIDN, MIER1, MIER2, MIER3, MIGA1, MIGA2, MIMS1, MINDY2, MINK1, MIOS, MKLN1, MKNK2, MKRN1, MKRN3, MLLT1, MLLT10, MLLT6, MLXIP, MMD, MME, MMP14,
MMP2, MMP3, MNT, MOB1B, MON2, MORF4L1, MOSPD2, MPDU1, MPZL1, MPZL2, MRE11, MRI1, MRPL17, MRPL18, MRPL19, MRPL24, MRPL43, MRPS16, MRPS25, MSANTD4, MSL1, MSMO1, MSTO1, MTARC1, MTCL2,
MTDH, MTERF4, MTF1, MTHFR, MTMR3, MTMR4, MTPAP, MTPN, MTUS1, MVK, MXD1, MXI1, MYBL1, MYCBP2, MYCN, MYH10, MYL12B, MYLK, MYNN, MYO19, MYO1C, MYO5C, MYO9A, MYSM1, MYT1L,
N4BP1, NAA25, NAA40, NAA50, NAB1, NABP1, NAGK, NAGPA, NAV2, NBEA, NBEAL2, NBL1, NCAPG2, NCEH1, NCKAP5, NCOA3, NCOA7, NCR3LG1, NDEL1, NDUFAF3, NECAP1, NECTIN1, NEDD4, NEDD4L, NEO1,
NETO2, NF2, NFAT5, NFIA, NFIB, NFYA, NHLRC3, NHSL3, NIBAN1, NICN1, NIN, NIPA1, NIPAL1, NKIRAS1, NKX3-1, NLGN2, NNAT, NNT, NOL7, NOL9, NOVA1, NPAS2, NPAT, NPC2, NPHP3,
NPM1, NPTX1, NPTXR, NR1D2, NR2C1, NR2C2, NR2F2, NR3C1, NR4A2, NR4A3, NRBP1, NREP, NRP2, NSD2, NT5E, NTM, NTN4, NUAK1, NUDT11, NUFIP2, NUP205, NUP43, NUP58, NUP62, NXF1,
NXPE3, OCRL, OGA, OGT, OLIG1, ORAI1, ORMDL3, OSR2, OSTM1, OTUD1, OTUD4, OTUD7B, OTULIN, OTX1, OXR1, P2RX4, PAFAH1B1, PAFAH1B2, PAK2, PALLD, PALM, PALM2AKAP2, PALS1, PAM, PAN3,
PANK2, PANK3, PANX1, PAPOLA, PARD6B, PARP1, PAWR, PBK, PBRM1, PBX3, PCDHAC1, PCMTD1, PDCD2, PDCD4, PDCD6-AHRR, PDE4D, PDGFB, PDGFRA, PDIK1L, PDK3, PDLIM5, PDPK1, PDPN, PDPR, PDRG1,
PDS5A, PDZD11, PEAK1, PEAR1, PECAM1, PEX5L, PFKFB3, PFKP, PFN2, PGAP1, PGAP6, PGM2L1, PGM5, PGP, PGRMC1, PHACTR2, PHACTR4, PHC3, PHF1, PHF14, PHF2, PHF23, PHF6, PHIP, PHLPP2,
PHTF2, PHYHIPL, PI4K2A, PIAS2, PIGA, PIGK, PIGM, PIGS, PIK3C2A, PIK3R1, PIKFYVE, PIP4K2A, PIP4P1, PKD1, PKD2, PKIA, PKMYT1, PKN2, PKNOX1, PLAG1, PLAGL2, PLCB1, PLEKHA3, PLEKHG1, PLPP3,
PLSCR4, PLXNA1, PLXNA2, PLXND1, PNKD, PNPLA3, PNPO, POC1B-GALNT4, POFUT1, POGLUT1, POGLUT3, POGZ, POLD3, POLE3, POLE4, POLK, POLQ, POLR3G, POLR3H, PON2, POU2F1, PPARA, PPM1L, PPP1R15B, PPP1R16B,
PPP1R21, PPP1R26, PPP1R3B, PPP1R3D, PPP1R8, PPP1R9B, PPP2R2A, PPP3CA, PPP3R1, PPP4R2, PPP4R3B, PPP6C, PPP6R2, PPP6R3, PREX1, PRKAA1, PRKAB2, PRKACB, PRKAR1A, PRKAR2B, PRKCB, PRNP, PROSER3, PROX1, PRPF4,
PRPF40A, PRR15, PRRG1, PRRG4, PRRT3, PRRX1, PRSS23, PSAT1, PSD, PSD3, PSIP1, PSMB2, PSME4, PTAR1, PTCH1, PTDSS1, PTEN, PTGFRN, PTK2, PTP4A1, PTP4A2, PTPA, PTPDC1, PTPN3, PTPN4,
PTPN9, PTPRD, PTPRG, PTPRT, PUDP, PURA, PURB, PXDN, PXYLP1, QDPR, QKI, QNG1, QSER1, R3HDM1, RAB10, RAB11A, RAB11FIP1, RAB11FIP4, RAB11FIP5, RAB12, RAB22A, RAB23, RAB31, RAB35, RAB3B,
RAB5B, RAB5C, RAB8A, RAB8B, RABEP1, RABGAP1, RAD18, RAD23B, RAI14, RALGDS, RAN, RAP2C, RAPGEF2, RAPGEF5, RASAL2, RASD1, RASGEF1A, RASL11B, RASSF2, RB1, RBAK, RBBP6, RBBP7, RBBP9, RBFOX1,
RBL1, RBL2, RBM12B, RBM25, RBM47, RBSN, RC3H2, RCAN1, RCAN3, RCCD1, RDH11, RDX, REEP3, REEP5, RELA, RELL1, REPIN1, REST, RETREG3, REV1, REV3L, RFX3, RGL1, RGMB, RGP1,
RGS4, RHOC, RHOF, RIC8A, RICTOR, RIT1, RLIM, RNASEL, RND3, RNF128, RNF141, RNF145, RNF149, RNF150, RNF169, RNF31, RNF38, RNF44, RNF6, RNH1, RNMT, RO60, ROCK2, RORA, RORB,
RORC, RPA2, RPL13, RPL13A, RPL17-C18orf32, RPL27A, RPL37, RPN1, RPP14, RPRD1B, RPRD2, RPS6KA2, RPS6KA3, RPS6KA5, RRAGD, RRM2, RRN3, RRP1B, RSBN1, RSBN1L, RSF1, RSL1D1, RSRC2, RSRP1, RTL10,
RTL6, RTL8A, RTN1, RUBCN, RUFY2, RUNDC1, S100A4, S1PR1, SACM1L, SACS, SAMD10, SAMD12, SAMD8, SAMD9L, SAMTOR, SAP30BP, SAR1B, SASH1, SATB2, SBNO1, SC5D, SCAMP2, SCAMP5, SCARA5, SCLY,
SCML2, SCP2, SDC1, SDC2, SEC16A, SEC22C, SEC23A, SEC23IP, SECISBP2L, SELENOI, SEMA3C, SEMA4B, SEMA7A, SENP1, SEPTIN2, SEPTIN9, SERINC1, SERP1, SERPINE1, SERTAD2, SESN2, SET, SETD5, SETD7, SFMBT1,
SFT2D1, SFT2D2, SFXN2, SFXN5, SGK3, SGMS1, SGSM2, SGTB, SH2B3, SH3BGRL2, SH3BP4, SH3BP5, SH3GLB1, SH3PXD2A, SHANK2, SHCBP1, SHMT2, SHOC2, SHTN1, SIK1, SIK3, SIKE1, SIN3B, SIRPA, SIRT2,
SIRT3, SKA2, SKI, SKIDA1, SLAIN1, SLAIN2, SLC10A7, SLC16A6, SLC16A9, SLC17A5, SLC22A23, SLC22A5, SLC24A3, SLC25A12, SLC25A36, SLC25A39, SLC25A44, SLC29A2, SLC2A3, SLC2A4, SLC2A4RG, SLC30A10, SLC30A7, SLC33A1, SLC35D1,
SLC35E1, SLC35F5, SLC36A1, SLC38A1, SLC39A6, SLC40A1, SLC41A1, SLC45A4, SLC46A1, SLC46A3, SLC4A7, SLC50A1, SLC5A3, SLC60A2, SLC67A2, SLC6A11, SLC6A8, SLC7A1, SLC7A11, SLC7A2, SLC7A5, SLF2, SLK, SLTM, SMAD5,
SMAD6, SMAD7, SMAD9, SMARCC2, SMCR8, SMG1, SMG7, SMIM12, SMNDC1, SMOC1, SMOC2, SMYD2, SNIP1, SNPH, SNRK, SNTB2, SNX11, SNX12, SNX16, SNX25, SNX5, SNX8, SNX9, SOBP, SOCS5,
SOCS6, SOD2, SON, SOS1, SOWAHC, SOX11, SOX12, SOX4, SOX5, SP1, SPARC, SPARCL1, SPART, SPATA2, SPATS2, SPCS3, SPOPL, SPPL3, SPRED2, SPRY4, SPRYD3, SPTBN1, SPTLC2, SPTY2D1, SQSTM1,
SRCIN1, SRFBP1, SRGAP1, SRPK1, SRPRB, SRPX, SRRT, SRSF10, SRSF12, SRSF2, SRSF6, SRSF7, SRSF8, SRXN1, SS18L1, SSH1, SSH2, SSU72, SSX2IP, ST3GAL1, ST3GAL2, ST8SIA2, STAG1, STARD4, STARD7,
STAT3, STC1, STC2, STK11, STK17B, STK35, STK38, STK4, STK40, STMP1, STOM, STX12, STX17, STX3, STX6, STXBP1, STYX, SUCO, SUDS3, SUGP2, SUN1, SUPT20H, SUSD6, SUZ12, SVIL,
SWI5, SYAP1, SYBU, SYDE1, SYK, SYNE2, SYNJ1, SYNJ2, SYNJ2BP, SYNM, SYT1, SYT13, SYT16, SYT17, TACC1, TADA2B, TAGAP, TANC1, TANC2, TAOK1, TAOK2, TASOR, TAX1BP1, TBC1D13, TBC1D17,
TBC1D2, TBC1D20, TBC1D2B, TBC1D9, TBCEL, TBL1X, TBL1XR1, TBX3, TCAIM, TCEAL1, TCF4, TCF7L1, TCIM, TEAD1, TENT5C, TERF2IP, TES, TET1, TET2, TET3, TEX2, TFAP2C, TFAP4, TGFB1I1, TGFBR2,
TGOLN2, THAP1, THAP2, THBS1, THEM4, THSD4, TIGAR, TIGD5, TIMM17A, TIMP2, TIMP3, TIPARP, TLCD3A, TLCD4, TLE4, TLL1, TLNRD1, TLR7, TM2D2, TM9SF3, TMBIM6, TMCC1, TMEM100, TMEM109, TMEM121B,
TMEM123, TMEM127, TMEM131L, TMEM138, TMEM167A, TMEM168, TMEM170B, TMEM181, TMEM183A, TMEM245, TMEM25, TMEM267, TMEM43, TMEM47, TMEM50A, TMEM50B, TMEM64, TMEM87B, TMEM9, TMEM9B, TMF1, TMOD2, TMOD3, TMPPE, TMT1A,
TMTC2, TMX3, TNFAIP1, TNFRSF10B, TNFRSF10D, TNFRSF11B, TNFRSF19, TNFRSF21, TNFSF10, TNFSF11, TNKS2, TNPO1, TNRC18, TNRC6A, TNRC6B, TNRC6C, TOB2, TOLLIP, TOM1L1, TOMM70, TOPORS, TP53INP1, TPPP, TPRG1L, TRAM2,
TRAPPC10, TRAPPC14, TRAPPC4, TRERF1, TRIB1, TRIM22, TRIM37, TRIM6, TRIM71, TRIM8, TRIOBP, TRIP10, TRIP11, TRIP12, TRIR, TRPS1, TSC1, TSC22D1, TSC22D2, TSEN2, TSG101, TSKU, TSPAN9, TSPYL2, TTC9,
TTL, TTLL11, TTPAL, TTYH3, TUBB4A, TUBB4B, TUFM, TUSC2, TUSC3, TVP23B, TWF1, TXLNA, TXNDC12, TXNDC9, TXNIP, U2SURP, UBA52, UBAP2L, UBC, UBE2B, UBE2F-SCLY, UBE2I, UBE2J1, UBE2K, UBE2Q2,
UBE2W, UBE3C, UBN1, UBQLN4, UBR3, UBR5, UBTD2, UBXN2A, UBXN7, UCHL1, UEVLD, UGCG, UGT8, UHMK1, ULK1, UNC5D, UNC93B1, UNK, UNKL, UQCC6, UQCRC1, URGCP, URI1, USF1, USF2,
USF3, USP1, USP12, USP16, USP22, USP24, USP28, USP3, USP30, USP31, USP32, USP34, USP46, USP53, USP6NL, VAMP3, VANGL1, VASH1, VCP, VCPKMT, VDAC1, VDR, VEGFA, VEZF1, VEZT,
VGLL3, VHL, VLDLR, VMA12, VPS13C, VPS35, VPS50, VRK1, WAC, WASF2, WASF3, WBP4, WDFY2, WDFY3, WDR1, WDR20, WDR26, WDR33, WDR36, WDR37, WDR82, WDTC1, WEE1, WFS1, WIPF2,
XPNPEP3, XPO6, XPO7, XPR1, XRCC2, XRCC6, XRN1, XRN2, XRRA1, YES1, YIPF4, YME1L1, YOD1, YTHDF3, YWHAQ, YWHAZ, ZBED6, ZBTB10, ZBTB18, ZBTB20, ZBTB33, ZBTB34, ZBTB38, ZBTB4, ZBTB41,
ZBTB43, ZBTB47, ZBTB5, ZBTB6, ZBTB7A, ZC3H11A, ZC3H12C, ZC3H14, ZCCHC24, ZDHHC1, ZDHHC17, ZDHHC9, ZFHX3, ZFHX4, ZFP36L2, ZFP91, ZFPM2, ZFX, ZFYVE21, ZFYVE26, ZFYVE9, ZHX2, ZKSCAN1, ZKSCAN8, ZMYM2,
ZMYND11, ZNF12, ZNF134, ZNF148, ZNF180, ZNF2, ZNF202, ZNF217, ZNF230, ZNF236, ZNF239, ZNF250, ZNF260, ZNF264, ZNF317, ZNF320, ZNF326, ZNF367, ZNF385A, ZNF417, ZNF443, ZNF468, ZNF473, ZNF512B, ZNF532,
ZNF543, ZNF587, ZNF597, ZNF606, ZNF622, ZNF626, ZNF627, ZNF696, ZNF697, ZNF704, ZNF711, ZNF714, ZNF717, ZNF724, ZNF746, ZNF791, ZNF799, ZNF800, ZNF805, ZNF827, ZNFX1, ZNHIT6, ZNRF3, ZRANB1, ZSCAN29,
ZSWIM4, ZXDA, ZXDB
